GO term: obsolete vesicle docking
Species: Xenopus tropicalis
Database: Gene Ontology annotations
Description: OBSOLETE. The initial attachment of a transport vesicle membrane to the target membrane, mediated by proteins protruding from the membrane of the vesicle and the target membrane. Docking requires only that the two membranes come close enough for these proteins to interact and adhere.
Identifier: GO:0048278
Aspect: biological process
Evidence codes: IBA biological aspect of ancestor

Genes annotated directly: involved in, IBA (11):
- stx2 (syntaxin 2)
- stx16 (syntaxin 16)
- stx4 (syntaxin 4)
- stx1b (syntaxin 1B)
- znf385b (zinc finger protein 385B)
- stx1a (syntaxin 1A)
- tsnare1 (t-SNARE domain containing 1)
- stx3 (syntaxin 3)
- stx7 (syntaxin 7)
- stx5 (syntaxin 5)
- stx12 (syntaxin 12)
